GO term: protein-cysteine S-palmitoyltransferase activity
Species: Caenorhabditis elegans
Database: Gene Ontology annotations
Description: Catalysis of the transfer of a palmitoyl (systematic name, hexadecanoyl) group to a sulfur atom on the cysteine of a protein molecule, in the reaction hexadecanoyl-CoA + L-cysteinyl-[protein] = CoA + S-hexadecanoyl-L-cysteinyl-[protein].
Identifier: GO:0019706
Parent terms: is a palmitoyltransferase activity; is a protein-cysteine S-acyltransferase activity
Aspect: molecular function
Evidence codes: IBA biological aspect of ancestor; IEA electronic annotation; ISS sequence or structural similarity

Genes annotated directly (4):
- dhhc-13 (Palmitoyltransferase): enables, IEA
- dhhc-4 (DHHC-types zinc finger protein;Palmitoyltransferase;Zinc finger DHHC domain-containing protein 4): enables, IBA
- F33A8.4 (CTCHY-type domain-containing protein): enables, IEA
- ykt-6 (synaptobrevin family protein): enables, ISS PMID:9211930

Genes annotated directly: enables, IEA; IBA (13):
dhhc-7, dhhc-10, dhhc-9, dhhc-3, spe-10, dhhc-6, dhhc-1, dhhc-8, dhhc-11, dhhc-2, dhhc-14, dhhc-12, spe-21
